abnormal fetal Leydig cell differentiation
Mus musculus, Mouse Genome Informatics, Mammalian Phenotype annotations of single-gene genotypes

atypical formation of or inability to produce the first or fetal population of Leydig cells (FLCs); in mice, FLCs arise in the testicular interstitium between E12.5 and E13.0, approximately 1 day after the appearance of Sertoli cells; Sertoli cells trigger differentiation of steroidogenic factor 1-positive (SF1-positive) progenitor cells into FLCs via paracrine regulation; the intercellular Notch signaling pathway is also involved in FLC establishment and maintenance; the FLC population increases dramatically during embryonic development despite the fact that differentiating FLCs are mitotically inactive, suggesting that expansion of FLC populations results from differentiation of progenitor cells, rather than cell division of existing FLCs; the SF1-positive cells in gonadal primordia are the primary source of FLCs but other sources such as neighboring mesonephros, migrating neural crest cells, and cells from the coelomic epithelium or interstitium are potential contributors also; at the end of fetal life and during the first 2 postnatal weeks in rodents, FLCs are gradually replaced by adult Leydig cells (ALCs)

Identifier: MP:0013603
Synonyms: abnormal FLC differentiation; abnormal foetal Leydig cell differentiation
Parent terms: is a abnormal Leydig cell differentiation

Genes whose perturbation gives this phenotype (4):
- Arx (aristaless related homeobox): Arx<tm1Kki>/Y PMID:12379852
- Gata4 (GATA binding protein 4): Gata4<tm1Sho>/Gata4<tm1Sho> PMID:12223418
- Hhat (hedgehog acyltransferase): Hhat<Tg(TFAP2A-cre)1Will>/Hhat<Tg(TFAP2A-cre)1Will> PMID:24784881
- Nr0b1 (nuclear receptor subfamily 0, group B, member 1): Nr0b1<tm1.1Lja>/Y PMID:12538527
